Organism: Arabidopsis thaliana
Source: Gene Ontology annotations
Aspect: molecular function
Evidence codes: EXP inferred from experiment; IEA electronic annotation

Genes annotated directly (2):
- ALDH10A9: enables, EXP PMID:21053011; EXP PMID:27725774; EXP PMID:32845293; IEA
- ALDH10A8: enables, EXP PMID:27725774; EXP PMID:32845293; IEA

GO term: 3-aminopropanal dehydrogenase (NAD+) activity
Catalysis of the reaction: 3-aminopropanal + H2O + NAD+ = beta-alanine + 2 H+ + NADH.
Identifier: GO:0102244
Parent terms: is a aldehyde dehydrogenase (NAD+) activity
